Organism: Mus musculus
Source: ChIP-Atlas target genes
Method: ChIP-seq peaks within 1 kb of the transcription start site, averaged over public experiments; at most 1,000 genes are listed

Genes ranked by mean peak score (1000):
Mis18bp1, Asmt, Sspn, Exd1, Chp1, Oscar, Ndufa3, Clcn4, Ctnnb1, Mterf1a, Zfat, Hjurp, A730008H23Rik, Zpr1, Mterf1b, Zdhhc6, Vti1a, Esco1, Polr2e, Rfwd3, Oasl1, Sfi1, Srf, Ocel1, Gpcpd1,
Pnpla6, Cwf19l2, Cox5b, Ube2l3, Igfbp4, Ap4e1, Rnf135, Edrf1, Tiparp, Zfp560, Bspry, Rps29, Mkrn2, Rnf216, Man2b2, Cnnm3, Kdm3b, Clpb, Calm3, Med23, Pxmp4, Pfas, Drg2, Ppp4r2, Kif20b,
Mapk6, Pgk1, Adnp, Piezo1, Slc39a13, Dpy19l4, Zfp335, Rdm1, Med16, Hps1, Mrpl44, Opn3, Agk, Dazap1, Polr3e, Rfc5, Smg9, Dtwd2, Gtf3c3, Prune1, Tjp2, Wdr36, Ramac, Slc39a3, Brk1,
Kmt2a, Sirt6, Rmnd1, Dcph1, Ctdsp1, B230219D22Rik, Ezh2, Brf2, Med4, Asb6, Dynlt1b, Dmap1, Cenps, Nsfl1c, Pex3, Adat2, Dhx8, Sgta, Tpgs2, AW554918, Ppid, Miso1, Zfp583, Ube2q1, Cpsf1,
Mief2, Fra10ac1, Ddx19a, Med1, Tomt, Adprs, Borcs5, Dcaf10, Ccdc71l, Tysnd1, Nudt15, Mrpl20, Prkab1, Btbd8, Nr2c1, Rad54l2, Klhl20, Mapk9, Tax1bp3, Emc6, Dcp1a, Pcbd2, A130010J15Rik, Trappc9, Ltn1,
Mrpl39, Ctcf, Lrch1, Asf1b, Vcl, Lamtor1, Arrdc2, Tox4, Rab2b, Mtmr10, Sh3glb1, St6galnac6, Mindy2, Gpr155, Fasn, Apba3, Erbb3, Dap, Kdm3a, Tmed2, Slc33a1, Usp8, Stx16, Mrps16, Cblb,
Ddx20, Tmem242, Atf7, Ddb2, Nmnat3, Fbxw4, Dhrs13, Smarca5, Alyref2, Plekhg2, Ets2, Alkbh3, Map4, Pts, Nbeal1, Thoc1, Tex14, Cse1l, Synj1, Chd8, Ndufs7, Rab12, Gadd45gip1, Erlin2, Gpatch8,
Tmcc2, Chordc1, Frg2f1, Foxj3, Tma16, Tfap4, Ino80b, Utp3, Vps18, Mrps33, Rpf1, Ccdc107, Psmd3, Gm13285, Srebf1, Gorasp2, Zbtb44, Mrpl30, Mitd1, Get1, Xtbd1, Zfp13, Cutc, Cox15, Ap1g1,
Rsad1, Pole4, Dnm1l, Ddx59, Ankrd24, Nuf2, Zcchc4, Rpl37a, Snx2, Wdsub1, Slc25a1, Tmem270, Nup54, Hdgf, Fdxacb1, Cfap68, Top3b, Rgl1, Exd2, Arf1, Rnf125, Calu, Pa2g4, Zfp839, Nme1,
Hif1an, Mrps30, Mrpl3, Comt, Arpc5, Foxk2, Xrcc5, Ccdc57, Them4, Gm13290, Gm13289, Abhd16a, Erdr1x, Abhd18, Selenok, Arhgef1, Got2, Idh1, Mtif2, Sdhaf3, Txnrd2, Ddx18, Champ1, C330018D20Rik, Ddx47,
Fam3c, Gne, Nipsnap2, Kctd6, Cast, Zpbp, Ap1ar, Uchl5, Ro60, Jup, Tmem222, Itpk1, Mfsd8, Cyp21a1, Cnot8, Mtf2, Ccny, Tmem106c, Prorsd1, Zfp647, Polr1b, Pigc, 4930558K02Rik, Snrnp70, Cnot10,
Abtb1, Tomm40l, Clybl, Zfp184, Sec24b, Mrps31, Nup205, Mmaa, Smim14, Smim8, Camta2, Mnat1, Nedd1, Mrpl21, Ighmbp2, Zfp398, Mcph1, Zfp41, Vps26c, Ptpn1, Ints14, Pcx, Mllt1, Ccdc71, Mtg1,
Rrbp1, Mapkbp1, Slc35a1, Zmpste24, Rab3a, Urgcp, Sympk, Foxa3, Ric1, Bms1, Chmp5, Bag1, Nop10, Trmt5, Slc38a6, Polr3b, Anks3, Dnaaf8, Bbs10, Cstf2t, Mob4, Pdss1, 2210016L21Rik, Cdk5rap1, Snx3,
Evi5l, Nans, Birc6, Trp53rka, Dhodh, Dynlt1f, Dynlt1c, Tor1aip2, Stx18, Nsun3, Atxn1l, Tram1, Dynlt2a2, Dynlt2a3, Vps36, Pan2, Mcrs1, Vps11, Mettl9, Sec13, Ttc32, Dnajc11, Sh3glb2, Dusp23, Gm13288,
Zcwpw2, Azi2, Zbtb34, Rnf8, Coa6, Ap3s2, Gm9222, Rpl37, Cdiptos, Cdipt, Zbtb40, Cep164, Nlrx1, Commd2, Ybey, Mcm3ap, Wdr41, Tasp1, Spop, Tlk2, Wdr70, Dnmbp, Pih1d1, Aldh16a1, Zfp72,
Zfp280d, Decr1, Ddx1, Ccar1, Zfp786, Dars1, Ndufb7, 5730455P16Rik, Fam227b, Dtwd1, Zfyve16, Cltc, Rdh14, Tm7sf3, Slc26a6, Gm5165, Pemt, Srp19, Nfat5, Rrp15, Pdp1, Dyrk1a, Galk2, Macroh2a2, Ddost,
Ccdc88a, Sh3bp5, Rab33b, Mrpl54, Trp53rkb, Tprkb, Nat8f1, Sec22b, Pou2f1, Pigo, Micu2, Acsf3, Opa1, Fh1, Ints10, D030056L22Rik, Samd9l, Zfp64, Wdfy2, Hint3, Dus3l, Pde6d, Cops7b, Snrnp27, Sde2,
Nudt1, Tcte3, Suclg1, Jrk, Adrm1, Ccdc126, Zfp341, Irak2, Chkb, Pop7, Apba1, Tada3, Arpc4, Adsl, Mesd, Pld3, 2310022A10Rik, Cd55, Tsga10, Ints12, Gstcd, Rsf1, Crtac1, Aamdc, Mrps18c,
Helq, Zfp319, Usb1, Rabif, Vps13d, Taco1, Dolpp1, Stk38l, Ssbp1, Cops2, Trnau1ap, Rfx5, Vamp9, Zfp809, Gtf3c6, Rbm25, Psmf1, Tbc1d7, Fpgs, Ercc6l2, Ube3d, Cpne2, Uchl3, Gtf2h4, Tcf25,
Zc3h3, Atp5mc1, Ubac2, Scmh1, Haspin, Mterf4, Limk1, Bend3, Relb, Elac1, Fubp3, Atp6v1h, Arl2, Ccdc124, Exosc8, Alg5, Def8, Caprin2, Ube2i, Esyt1, Ifngr1, Rab5a, Zfp317, Otud7b, Rbm48,
Pex1, Cpped1, Vamp4, Gins4, Ypel1, Rwdd1, Zfp784, Nbn, Msi2, Zfp11, Sfr1, Zfp433, Gm32687, Kifap3, Pak1ip1, Gmfg, Tyw5, Maip1, Gosr1, Zfand4, Atic, Pafah2, Znrf1, Prkrip1, Thumpd2,
Lsm10, Dhcr7, Tbc1d23, Supt5, Fam193a, Tesk1, Gabpb2, E2f5, Mios, Ahi1, Ccar2, Bptf, Slc35e3, L3hypdh, Jkamp, Dnajc24, Dpp9, Letmd1, Dhx34, Wbp4, Elf1, Tsnax, Sugct, Mplkip, Cep15,
Gbp3, Tsen15, Ermardl1, Psma1, Krr1, Zfp142, Bcs1l, Oma1, Kctd5, Reps1, Ctnna3, Ciz1, Snapin, Mrpl16, Ttc4, Tmem260, Ankrd40, Tpr, Odr4, Ddx56, Mad2l1, Ptpn11, Acp2, Mpzl3, Mxi1,
Dtd1, Hk1, Acbd6, Rubcn, Atp1b3, Gemin4, Dbil5, Cyth3, Shq1, Sertad3, Parl, Mtmr6, Cfap418, Rraga, Gigyf2, Uspl1, Spice1, Det1, Mettl25, Ccdc59, Psmg3, Mrpl48, Cebpzos, Brd3os, Ttll13,
Mphosph8, Zc3h14, Amz2, Nab1, Crem, Arnt, Ermardl2, Stard4, Ythdf2, Pcbp2, Rps19bp1, Rps7, Nvl, Bckdk, Nt5dc3, Noc2l, Phlpp1, Mettl18, BC055324, Slc35g1, Cops4, Disp1, Atp5mf, Ppp6r2, Nhlrc3,
Stk25, Vps51, Phax, Aldh7a1, Necap1, LOC114841036, Fkbp2, Ccdc91, Kbtbd7, Cdc16, Cbx2, Ppm1a, Slc19a2, Wdr11, Eapp, Zfp74, Dus1l, Atp5mc2, Rrm2b, Gpd1l, Gm13287, Dnpep, Nol11, Proser1, Srd5a3,
Pex7, Mnd1, Fitm2, Parp2, H3c15, H3c14, Far1, Mtres1, Gpn3, Fam216a, Cox16, Scrn3, Cirsr, Abl2, Rngtt, Pkn3, Tomm40, Cdk13, Rnf7, Got1, Ifnar1, Fyttd1, Vcp, Gm13275, Dync1i2,
Focad, Erc1, Tmtc3, Cep290, Ubxn1, Cd2ap, Ccnc, Serpinb9, Phf10, Atad2b, Usp32, Trip4, Anapc5, Tsn, Hs1bp3, Fam149b, Ecd, Zup1, Spata24, B3glct, Crocc, Rmp24, Zfp574, 2900026A02Rik, Ankrd46,
Gm13272, Arrb2, Txlna, Abcd4, Stxbp3, Haus4, Chd9, Ccdc171, Ppp2r1a, Lacc1, Ccdc122, Agbl5, Zfp770, Abca3, Abca17, Gpatch3, Prkar1b, Eif4e2, Zfp282, Mgst3, Rwdd3, Gm51425, Matcap2, Inpp5k, D2hgdh,
Gadd45a, Casp2, Gaa, Zfp619, Acad9, Smu1, Ltbp2, AW549877, Fchsd2, Acy1, Sorbs1, Dennd6b, Tamm41, Ttc21b, Txnl4b, Timm13, Dhx38, Nktr, Egfl7, Fam133b, Stoml2, Desi2, Crebzf, Polr2j, Pdcd6ip,
Mdfic, Vdac1, Magohb, Elovl2, Ppp1r12c, Tab1, Mmadhc, Spns1, Dnttip2, Ate1, 2310057M21Rik, Pcnx4, Fam8a1, Ppp1r8, Ric8b, 4833439L19Rik, Sf3b1, Grpel2, Smpd3, Fbxo31, Cks2, Tpm1, Rtn4, Atg101, Ift122,
Crbn, Dusp12, Tvp23b, Stag1, Smim12, Fbxo47, Ebag9, Mdm4, Vwa8, Flywch1, 2810021J22Rik, Zfp113, Asb1, Cep135, Slc35b1, M6pr, Ulk2, Slc25a36, Qki, Nmnat1, Lzic, Exoc5, Ap5m1, Snx11, Malt1,
Cat, Dbnl, Taf13, Cox14, Arih1, Tcf12, Mtrf1l, Aar2, Polm, Irf1, Cacnb3, Nsa2, Gfm2, Zfp687, Zcchc10, Plekhg5, Tmem221, Slc25a38, Tbcb, Prkag2, Polr2i, Wdr37, Tut7, Tpk1, Entpd7,
Arap1, Cc2d1a, Brme1, Prcc, Ptpn22, Noc3l, Atf7ip, Usp12, Rtel1, Mybl1, Cox18, Pabpc1, Apoa2, Nus1, Srrd, Ndufaf1, Hps4, Snrpd3, Gucd1, Rab8a, Haus6, Scfd1, Atg10, Raly, Vps35l,
Stmn1, Cpt2, Yju2b, Rmdn1, Commd1, Cyren, Tada1, Ppp1r11, Ermp1, Sfxn5, Tmed4, Naa30, Tchp, Hibadh, Hacl2, Sppl2a, Smc5, G2e3, Rbis, Upf3a, Rfx1, Osbpl1a, Zfyve1, Tmem41b, Cluh,
Dnaaf5, Brpf1, Ndufb3, Hycc2, Nt5m, Kctd18, Vrk1, Tedc2, Arl14ep, Clptm1l, Frg1, Dele1, Gfm1, Snx4, Ptrhd1, Cenpo, Zfp110, Phf7, Bap1, Zscan20, Rab5b, Ahctf1, Cenpu, Med6, Zfp719,
Rps6ka1, Hspbp1, Fyco1, Gna11, Snrnp200, 1810024B03Rik, Ube2j2, Ttc14, Rpl29, Hmgxb3, Mapk14, Slc35f5, Nop14, Grk4, Ndufa12, Heatr1, Plekhm3, Ctu1, Htra2, Ptgr2, Slc1a4, Rbm17, Mtrex, Dhx29, Nifk,
Polr1has, Polr1h, Nceh1, Cep120, Ppil3, Pigg, Nif3l1, Mrps15, Ero1b, Camta1, Abcf2, Brf1, Atp5f1e, Ccnt2, Pdk1, Siral2, Zfp658, Trmt10c, Esyt2, Eif3f, Gbe1, Pcca, Mthfd1l, Arid4a, Zfp607b,
Aktip, Psmd9, Rfc3, Abhd10, Zfp119a, Hilpda, Ube2f, Thap7, Rbm28, Otud6b, Aaas, Pnkd, Naa16, Tmem229b, Slc36a1, Ptdss2, Klhdc10, Smarcd1, Hbp1, Ift46, Sp2, Slc30a5, Slc35b2, Ube2n, Faim,
Atp5me, Atg16l1, Mob3a, Bloc1s5, Pold4, Dnaaf4, Cbx1, Ndufc2, Ift38, 1700037C18Rik, Ntmt1, Acss2, Ppif, Pabpn1, Capn10, Cdk5rap2, Cct2, Ruvbl2, Nsun6, Gys1, Lsr, Limk2, Fam187b, Psmg1, Sertad2

Factor: Chd4 (chromodomain helicase DNA binding protein 4)
